Gene set: BODY FAT DISTRIBUTION (LEG FAT RATIO)
Species: Homo sapiens
Database: Enrichr library GWAS Catalog 2025
Set type: genes mapped to variants associated with a trait
Resource: https://www.ebi.ac.uk/gwas

Genes (206):
CERS5, MSTO1, SPDEF, LCORL, SULT1A1, RIT1, EFNA3, GDF5, SGF29, CLCF1, PPP1CA, DCST2, PACSIN1, CLK2, H4C7, SF3B4, GPD1, CCDC91, DIP2B, PSMC3, CILP2, PYGO2, DCAF16, TUFM, ASH1L,
KDM2A, PTPMT1, C1QTNF4, PLCE1, EIF6, DALRD3, H2AC7, PITPNM2, NDUFS3, POLK, SSH3, DCST1, IMPDH2, SLC25A37, CKS1B, H3C7, UQCC1, ZNF652, TRIM46, NFAT5, B4GALNT3, FTO, ANKRD13D, UBQLN4, H4C8,
ATL1, TM6SF2, RBM6, SUGP1, LIMA1, MFAP2, GAL3ST3, QRICH1, TSEN15, PBRM1, OS9, VCAN, KHDC4, CST6, WNT2B, CDK6, CATSPER1, CPZ, RABEP2, ZNF678, APOBR, H4C4, HAPLN3, ST7L, LIN28B,
SLC50A1, MAP4K5, ATP2A1, ADAMTS17, RAD9A, KBTBD4, THBS3, DPM3, KNTC1, CELF1, OTUD7B, EFNA1, RUSC1, FLAD1, HNRNPK, FDPS, GSDMC, IL27, ITGB8, EIF1AD, H3C6, PBXIP1, DAP3, AMZ1, SH2B1,
WDR6, NQO1, ILRUN, H4C6, PACS1, UBTF, CD19, ADGRG6, SNRPC, H4C5, BLTP3A, SYT11, THBS2, ZNF354C, SCAMP3, KRTCAP2, ID4, OSBPL7, ZBTB38, LAMTOR2, CLN3, ADAMTS10, GON4L, NUPR1, SLC12A2,
ATP13A2, RXFP4, PMVK, JAZF1, H2BC5, SMAD3, GNA12, BNC2, TSSK6, SART1, ADAMTSL3, CABLES1, NCAPG, ATXN2L, SHC1, ACAN, RAPSN, ANGPTL2, ATF1, SACK1C, EFEMP1, H3C4, NOB1, MOV10, SEC16B,
ARIH2, CERT1, GATAD2A, KIF1B, H2AC8, GRK2, RASA2, COX14, MMP24, PCSK5, ASIC1, RPS10, NDUFA13, ADAM15, CAPZA1, MTMR11, P4HTM, LARP4, H1-3, MYO1F, RMI1, NDUFAF3, TSGA10IP, SULT1A2, LOXL1,
SLC39A13, NUDT3, EFNA4, H2BC9, H3C8, RALGPS1, YY1AP1, SH3GL3, HHIP, ARHGEF2, BANF1, ENTREP3, MTX1, TBC1D10C, MUC1, HCN3, MAU2, PKLR, ADAMTS14, SF3B2, DYM, POLD4, ESR1, LENEP, TGFB2,
WWP2, ZBTB7B, SMARCD1, ADAMTS2, SAV1, SSR2
